GO Biological Process Annotations 2023
Organism: Homo sapiens
Source: Harmonizome
curated annotations of genes with biological processes

regulation of synaptic vesicle clustering: BRSK1, BRSK2, PTEN
  Any process that modulates the frequency, rate or extent of synaptic vesicle clustering. (Gene Ontology, GO_2000807)
positive regulation of mononuclear cell proliferation: CSF1, FGF10, IL12A, IL12B, ZNF335
  Any process that activates or increases the frequency, rate or extent of mononuclear cell proliferation. (Gene Ontology, GO_0032946)
D-serine biosynthetic process: SRR
  The chemical reactions and pathways resulting in the formation of D-serine, the D-enantiomer of serine, i.e. (2R)-2-amino-3-hydroxypropanoic acid. D-serine is often formed by racemization of L-serine. (Gene Ontology, GO_0070179)
behavioral response to nicotine: CHRNA3, CHRNA4, CHRNA5, CHRNB1, CHRNB2
  Any process that results in a change in the behavior of an organism as a result of a nicotine stimulus. (Gene Ontology, GO_0035095)
negative regulation of synaptic transmission, cholinergic: ACHE
  Any process that stops, prevents, or reduces the frequency, rate or extent of cholinergic synaptic transmission, the process of communication from a neuron to another neuron across a synapse using the neurotransmitter acetylcholine. (Gene Ontology, GO_0032223)
chorion development: E2F7, E2F8
  The biological process whose specific outcome is the progression of a chorion from an initial condition to its mature state. This process begins with the formation of the structure and ends with the mature structure. The chorion is an extraembryonic membrane. (Gene Ontology, GO_0060717)
heme export: FLVCR1, FLVCR2
  The directed movement of heme out of a cell or organelle. (Gene Ontology, GO_0097037)
peripheral T cell tolerance induction: AIRE
regulation of synaptic vesicle priming: NAPA, SEPTIN9, STX1B, STXBP1, UNC13B
  Any process that modulates the frequency, rate or extent of synaptic vesicle priming. Synaptic vesicle priming is the formation of SNARE-containing complexes, bringing synaptic vesicle membrane and plasma membranes into close proximity and thereby facilitating membrane fusion. (Gene Ontology, GO_0010807)
regulation of kinetochore assembly: RNF4, SENP6, TRAPPC12
  Any process that modulates the rate, frequency, or extent of kinetochore assembly, the aggregation, arrangement and bonding together of a set of components to form the kinetochore, a multisubunit complex that is located at the centromeric region of DNA and provides an attachment point for the spindle microtubules. (Gene Ontology, GO_0090234)
thyroid-stimulating hormone signaling pathway: TSHR
  The series of molecular signals generated as a consequence of thyroid-stimulating hormone (thyrotropin) binding to a cell surface receptor. The pathway proceeds with the receptor transmitting the signal to a heterotrimeric G-protein complex and ends with regulation of a downstream cellular process, e.g. transcription. (Gene Ontology, GO_0038194)
xanthophyll metabolic process: BCO2
positive regulation of neutrophil extravasation: ADAM8, CD99, MDK, RIPOR2, XG
  Any process that activates or increases the frequency, rate or extent of neutrophil extravasation. (Gene Ontology, GO_2000391)
regulation of ATP citrate synthase activity: PHPT1
  Any process that modulates the frequency, rate or extent of ATP citrate synthase activity. (Gene Ontology, GO_2000983)
AMP salvage: APRT
  The chemical reactions and pathways resulting in the formation of adenosine monophosphate (AMP) from derivatives of it (either adenine, ADP or adenosine 3',5'-bisphosphate) without de novo synthesis. (Gene Ontology, GO_0044209)
postsynaptic density protein 95 clustering: LRRC4, NLGN1, NLGN2, NRXN1, NRXN2
  The clustering process in which postsynaptic density protein 95 (PSD-95) molecules are localized to distinct domains in the cell membrane. PSD-95 is mostly located in the post synaptic density of neurons, and is involved in anchoring synaptic proteins. (Gene Ontology, GO_0097119)
response to carbohydrate: CDT1, KAT7, ME1
  Any process that results in a change in state or activity of a cell or an organism (in terms of movement, secretion, enzyme production, gene expression, etc.) as a result of a carbohydrate stimulus. (Gene Ontology, GO_0009743)
glomerular mesangial cell differentiation: ACTA2, CD34
  The process in which relatively unspecialized cells acquire specialized structural and/or functional features that characterize the glomerular mesangial cells of the kidney as it progresses from its formation to the mature state. (Gene Ontology, GO_0072008)
response to fructose: GCKR, KHK, SLC26A6, SLC2A5, XBP1
  Any process that results in a change in state or activity of a cell or an organism (in terms of movement, secretion, enzyme production, gene expression, etc.) as a result of a fructose stimulus. (Gene Ontology, GO_0009750)
regulation of Kit signaling pathway: SH2B3
  Any process that modulates the frequency, rate or extent of Kit signaling pathway. (Gene Ontology, GO_1900234)
negative regulation of glomerulus development: BMP4
  Any process that decreases the rate, frequency or extent of glomerulus development, the progression of the glomerulus over time from its initial formation until its mature state. The glomerulus is a capillary tuft surrounded by Bowman's capsule in nephrons of the vertebrate kidney. (Gene Ontology, GO_0090194)
cellular response to glucagon stimulus: ADCY8, GCGR
  Any process that results in a change in state or activity of a cell (in terms of movement, secretion, enzyme production, gene expression, etc.) as a result of a glucagon stimulus. (Gene Ontology, GO_0071377)
regulation of triglyceride transport: LPCAT3, PRAP1
cysteinyl-tRNA aminoacylation: CARS1, CARS2
  The process of coupling cysteine to cysteinyl-tRNA, catalyzed by cysteinyl-tRNA synthetase. In tRNA aminoacylation, the amino acid is first activated by linkage to AMP and then transferred to either the 2'- or the 3'-hydroxyl group of the 3'-adenosine residue of the tRNA. (Gene Ontology, GO_0006423)
glandular epithelial cell maturation: NKX6-1
  The developmental process, independent of morphogenetic (shape) change, that is required for a glandular epithelial cell to attain its fully functional state. A glandular epithelial cell is a columnar/cuboidal epithelial cell is a cell found in a two dimensional sheet with a free surface exposed to the lumen of a gland. (Gene Ontology, GO_0002071)
pattern specification involved in metanephros development: FOXD1, OXSR1
  Any developmental process that results in the creation of defined areas or spaces within the metanephros to which cells respond and eventually are instructed to differentiate. (Gene Ontology, GO_0072268)
extracellular regulation of signal transduction: LRPAP1, ZNF653
  Any regulation of signal transduction that takes place in the extracellular region. (Gene Ontology, GO_1900115)
positive regulation of artery morphogenesis: MDK
tricuspid valve formation: ZFPM1
  The developmental process pertaining to the initial formation of the tricuspid valve from unspecified parts. This process begins with the specific processes that contribute to the appearance of the discrete structure and ends when the structural rudiment is recognizable. (Gene Ontology, GO_0003195)
peptidyl-arginine methylation: PRMT1, PRMT5, PRMT7, PRMT8
  The addition of a methyl group to an arginine residue in a protein. (Gene Ontology, GO_0018216)
